Organism: Homo sapiens
Source: Human Phenotype Ontology gene annotations

Genes with this phenotype in their diseases (6):
- STAMBP (STAM binding protein): microcephaly-capillary malformation syndrome (OMIM:614261)
- LMNA (lamin A/C): Atypical Werner syndrome (ORPHA:79474, very frequent)
- UBE2A (ubiquitin conjugating enzyme E2 A): intellectual developmental disorder, X-linked, syndromic, Nascimento type (OMIM:300860, 6/8); X-linked intellectual disability, Nascimento type (ORPHA:163956, occasional)
- SLC32A1 (solute carrier family 32 member 1): developmental and epileptic encephalopathy 114 (OMIM:620774, 1/4)
- WRN (WRN RecQ like helicase): Werner syndrome (ORPHA:902, very frequent)
- PPP2R1A (protein phosphatase 2 scaffold subunit Aalpha): Houge-Janssens syndrome type 2 (ORPHA:457284, occasional); Houge-Janssens syndrome 2 (OMIM:616362, 1/3)

Further genes annotated to more specific terms (38):
- BORCS8 (BLOC-1 related complex subunit 8)
- BRD4 (bromodomain containing 4)
- CAMK2A (calcium/calmodulin dependent protein kinase II alpha)
- CAMTA1 (calmodulin binding transcription activator 1)
- CREBBP (CREB binding lysine acetyltransferase)
- EP300 (EP300 lysine acetyltransferase)
- FBXO11 (F-box protein 11)
- FLNA (filamin A)
- FOXP1 (forkhead box P1)
- FRMPD4 (FERM and PDZ domain containing 4)
- HDAC4 (histone deacetylase 4)
- HERC2 (HECT and RLD domain containing E3 ubiquitin protein ligase 2)
- IFT140 (intraflagellar transport 140)
- IRX5 (iroquois homeobox 5)
- MAGEL2 (MAGE family member L2)
- MAN1B1 (mannosidase alpha class 1B member 1)
- MED12 (mediator complex subunit 12)
- MED13L (mediator complex subunit 13L)
- MED16 (mediator complex subunit 16)
- MED27 (mediator complex subunit 27)
- MKRN3 (makorin ring finger protein 3)
- MKRN3-AS1 (MKRN3 antisense RNA 1)
- NPAP1 (nuclear pore associated protein 1)
- OGT (O-linked N-acetylglucosamine (GlcNAc) transferase)
- PIGA (phosphatidylinositol glycan anchor biosynthesis class A)
- POLA1 (DNA polymerase alpha 1, catalytic subunit)
- PPP2R3C (protein phosphatase 2 regulatory subunit B''gamma)
- PWAR1 (Prader Willi/Angelman region RNA 1)
- PWRN1 (Prader-Willi region non-protein coding RNA 1)
- SNHG14 (small nucleolar RNA host gene 14)
- SNORD115-1 (small nucleolar RNA, C/D box 115-1)
- SNORD116-1 (small nucleolar RNA, C/D box 116-1)
- TCF4 (transcription factor 4)
- TRAF7 (TNF receptor associated factor 7)
- TRIO (trio Rho guanine nucleotide exchange factor)
- UBAP2L (ubiquitin associated protein 2 like)
- UBR1 (ubiquitin protein ligase E3 component n-recognin 1)
- YY1 (YY1 transcription factor)

Phenotype: Abnormal hair whorl
An abnormal hair whorl (that is, a patch of hair growing in the opposite direction of the rest of the hair).
Identifier: HP:0010721
Synonyms: Abnormal hair whorls; Abnormal whorl of hair
Parent terms: is a Congenital abnormal hair pattern
Child terms with annotated genes: Frontal upsweep of hair (35); Abnormal number of hair whorls (2); Abnormal position of hair whorl (1)
